# cyclin D2-CDK4 complex

Organism: Canis lupus familiaris
Source: Gene Ontology annotations
Aspect: cellular component
Evidence codes: IEA electronic annotation

A protein complex consisting of cyclin D2 and cyclin-dependent kinase 4 (CDK4). Cyclins are characterized by periodicity in protein abundance throughout the cell cycle. Cyclin-dependent kinases represent a family of serine/threonine protein kinases that become active upon binding to a cyclin regulatory partner.

Genes annotated directly (1):
- CDKN2D (cyclin dependent kinase inhibitor 2D): part of, IEA

Identifier: GO:0097129
Parent terms: is a cyclin-dependent protein kinase holoenzyme complex
